chondroitin hydrolase activity
Sus scrofa, Gene Ontology annotations

Catalysis of the hydrolysis of hexosaminic linkages in chondroitin, a linear polymer structure composed of the repeating disaccharide unit [->4)-D-glucuronic acid-(1->3)-N-acetyl-D-galactosamine-(1-], also written as [->4GlcUA1->3GalNAc1-].

Identifier: GO:0052757
Synonyms: chondroitin endo-beta-galactosaminidase activity
Parent terms: is a endogalactosaminidase activity
Aspect: molecular function
Evidence codes: IEA electronic annotation

Genes annotated directly (2):
- HYAL1 (hyaluronidase 1): enables, IEA
- HYAL4 (hyaluronidase 4): enables, IEA
